Set: BAZ2B human tf ARCHS4 coexpression
Species: Homo sapiens
Database: Enrichr library ARCHS4 TFs Coexp
Set type: genes whose expression correlates most with the named gene across public RNA-seq samples
Resource: http://amp.pharm.mssm.edu/archs4

Genes (299):
CHD7, SUZ12P1, ZFP14, RP11-124L9.2, STK3, EFCAB5, FRG1HP, ZNF891, GTF2IP7, ZNF280D, ASTN2, WTIP, POU5F2, FRYL, SRGAP3, EFHC1, DDHD1, AKR1B15, SETBP1, PCDH17, ANKRD12, ZBTB37, CHD2, SRD5A1, GADL1,
GOLGB1, PGM5P2, CHD9, ZNF431, ANKRD36C, VPS13B, ANKRD36B, LINC02898, DCDC1, IFT81, RFX3, C2orf81, PCDHGA8, KAT6B, CSMD3, CCDC90B, KMT2C, CFAP69, CYSLTR1, ABCA9, ZNF382, AP000769.1, RP11-568K15.1, PLEKHA5, DAAM1,
SLC9A4, GATD1, ZNF708, ZNF26, LDHAL6CP, ST18, ZNF345, KDM5B, POTEC, ADAMTSL3, ZNF445, ZNF8, FSIP2, KIAA1328, ZDHHC15, FAM221A, ZNF562, RFTN2, RSPRY1, ALPK1, GPR155, GPR137C, UNC80, BLOC1S6, SDCCAG8,
CHIAP2, PLEKHA1, BCLAF3, TUBA1A, MORC4, ALG11, ZNF43, ZNF37A, MAPK10, ZBTB8B, MLLT11, XKR9, ELAVL4, NOPCHAP1, EPB41L4A, ANKRD36, AC156455.2, HYCC2, MORN3, ZNF471, C4orf36, SYNE2, NXNL2, NOVA1, MAGI2,
SHISA9, ZC3H6, CATSPERG, RP11-1023L17.1, SFT2D2, CATIP, WDPCP, ZNF814, CLN5, LINC02210, ARID1B, KDM5A, CYP46A1, REV3L, AP4S1, ZC3H8, EFCAB3, CFAP97D1, DYNAP, GTF2IRD2, MYEF2, ZNF579, RP11-307A17.2, OR7E94P, ASB3,
SVOP, DELEC1, ZNF667, BRWD1, RPAP2, ZNF713, AKAP9, ZNF37BP, STK33, DYNC2I1, FZD3, AL023806.1, ZNF652, ADAM32, RNFT2, SBF2, NEDD4, C2orf92, PCDHA4, FBXL20, ZNF254, SNTG1, HNRNPA1P54, RP11-169L17.3, EFCAB6,
CDKL5, FBXO15, TNRC6B, HTRA4, RP5-1000K24.2, HELB, RUFY2, ZNF292, PAAF1, SANBR, RP11-646I6.3, AP002962.1, BLTP1, PCCA, ZNF793, MDM4, INO80C, RP11-153M7.3, PPP1R9A, N4BP2L2, ZSCAN30, CCDC125, MAGI1, PCDHA10, JAKMIP2,
KCNE4, MAP6, WSB1, TEX9, CA5A, RASEF, TRAPPC3L, ARID4B, WDFY3, USP33, TMEM212, TIGD1, LRMDA, MIPOL1, BPTF, FTO, SOX11, SLFN12L, ZNF714, FAM241A, CROCCP3, CRB1, TCAF2, ARHGAP28, RP5-1063M23.3,
ARK2C, NAIP, MYLK3, SHPRH, ZNF506, KCNH8, OR7E7P, MCF2L2, ASPA, RO60, ATP9B, PKD1L2, CCDC88A, CTD-2554C21.2, B4GALNT2, RP11-455G16.1, TCTN1, CCDC122, ZNF426, KIF3A, ZNF829, FRK, RGPD5, PATE4, SOX4,
TIA1, ATRX, OLA1P3, KMT2E, GALR1, ZC3H11D, PPIP5K2, SCAPER, SSTR2, ODF2L, FGD4, MTRFR, ANKRD36BP2, MAP1B, TUT4, AGO3, ATAD2B, ORC4, ZNF117, SPATA6L, GATAD1, CCDC30, CYB5R5, MBD5, AC008565.1,
MAB21L3, FGF13, MAP2, NPAP1, ZNF516, ERV3-1, CCDC144A, RBM25, TET2, LHFPL5, KANSL1L, LRRC49, SPINK9, TTC3, KIR3DX1, BOD1L1, ZBTB20, CNTNAP3B, LRRC4C, CCDC169, INTU, RP11-484L7.2, DMAC2L, PHIP, FER,
GSG1, SULT1B1, GFOD2, FBXW7, PNISR, KCNV1, IRAK1BP1, RP11-536C10.3, LRRC37A2, RP11-749H20.3, EPC1, CFLAR, UGGT2, PEAK1, AC129778.2, DACH1, DPP10, HTN1, RP3-449O17.1, RANBP17, GNRHR2, FGGY, CBFA2T2, TAOK1
